Organism: Mus musculus
Source: Mouse Genome Informatics, Mammalian Phenotype annotations of single-gene genotypes

Genes whose perturbation gives this phenotype (14):
- Btbd3 (BTB domain containing 3): Btbd3<tm1b(EUCOMM)Hmgu>/Btbd3<tm1b(EUCOMM)Hmgu>
- Cfap161 (cilia and flagella associated protein 161): Cfap161<em1(IMPC)Ccpcz>/Cfap161<em1(IMPC)Ccpcz>
- Fgf14 (fibroblast growth factor 14): Fgf14<em1(IMPC)Ccpcz>/Fgf14<em1(IMPC)Ccpcz>
- Hnf4a (hepatic nuclear factor 4, alpha): Hnf4a<tm1b(EUCOMM)Hmgu>/Hnf4a<+>
- Lamtor4 (late endosomal/lysosomal adaptor, MAPK and MTOR activator 4): Lamtor4<em1(IMPC)Ccpcz>/Lamtor4<+>
- Pdia6 (protein disulfide isomerase associated 6): Pdia6<tm1b(EUCOMM)Hmgu>/Pdia6<+>
- Rhobtb1 (Rho-related BTB domain containing 1): Rhobtb1<em2(IMPC)Ccpcz>/Rhobtb1<em2(IMPC)Ccpcz>
- Slc26a7 (solute carrier family 26, member 7): Slc26a7<tm1Sole>/Slc26a7<tm1Sole> PMID:30333321
- Slc5a5 (solute carrier family 5 (sodium iodide symporter), member 5): Slc5a5<tm1d(KOMP)Wtsi>/Slc5a5<tm1d(KOMP)Wtsi> PMID:28706256
- Stk26 (serine/threonine kinase 26): Stk26<tm1b(EUCOMM)Hmgu>/Y
- Tg (thyroglobulin): Tg<cog>/Tg<cog>; Tg<cog>/Tg<cog> PMID:3803305
- Thrb (thyroid hormone receptor beta): Thrb<tm1Df>/Thrb<tm1Df> PMID:8670802; Thrb<tm3Few>/Thrb<tm3Few> PMID:12925699; Thrb<tm4Few>/Thrb<tm4Few> PMID:12925699; 3 more
- Tpo (thyroid peroxidase): Tpo<R479C>/Tpo<R479C> PMID:16762971
- Wdhd1 (WD repeat and HMG-box DNA binding protein 1): Wdhd1<em1(IMPC)Rbrc>/Wdhd1<+>

Further genes annotated to more specific terms (5):
Ccdc6 Duox2 Ids Men1 Ret

Phenotype: enlarged thyroid gland
increased size of the endocrine gland located in the front and to the sides of the upper part of the trachea, and which secretes thyroid hormone and calcitonin
Identifier: MP:0005355
Synonyms: increased thyroid gland size
Parent terms: is a abnormal thyroid gland morphology
Child terms with annotated genes: thyroid gland hyperplasia (5); increased thyroid gland weight (2)
